Organism: Caenorhabditis elegans
Source: Alliance of Genome Resources curated wild-type expression (part 6 of 18)
Further genes annotated only to more specific terms: 1231

Genes expressed here, continued:
- srsx-29: (larva Ce, in situ reporter) PMID:15338614; (adult Ce, in situ reporter) PMID:15338614
- lgg-1: (Nematoda Life Stage, in situ reporter) PMID:24374177; (Nematoda Life Stage, in situ reporter) PMID:21611156; 7 more
- gip-1: (Nematoda Life Stage, expression assay) PMID:30080857; (Nematoda Life Stage, immunohistochemistry) PMID:16919258; 1 more
- tag-52: (adult Ce, in situ reporter) PMID:15338614; (larva Ce, in situ reporter) PMID:15338614
- srt-27: (larva Ce, in situ reporter) PMID:15338614
- pld-1: (adult Ce, in situ reporter) PMID:15338614; (larva Ce, in situ reporter) PMID:15338614
- R144.11: (larva Ce, in situ reporter) PMID:15338614; (adult Ce, in situ reporter) PMID:15338614
- srx-44: (Nematoda Life Stage, in situ reporter) PMID:27893361
- nhr-28: (L4 larva Ce, in situ reporter) PMID:17244357; (L2 larva Ce, in situ reporter) PMID:17244357; 5 more
- bli-2 (Nematode cuticle collagen N-terminal domain-containing protein): (Nematoda Life Stage, expression assay) PMID:37980413
- plg-1: (adult Ce, in situ reporter) PMID:18633349
- srt-26: (larva Ce, in situ reporter) PMID:15338614; (adult Ce, in situ reporter) PMID:15338614
- akir-1: (adult Ce, in situ reporter) PMID:15338614; (elongating embryo Ce, in situ reporter) PMID:30036395; 3 more
- col-8 (Cuticle collagen 8): (adult Ce, expression assay) PMID:2983191
- nhl-2 (B box-type domain-containing protein): (Nematoda Life Stage, immunohistochemistry) PMID:30575518; (Nematoda Life Stage, immunohistochemistry) PMID:18652816; 4 more
- rnst-2: (Nematoda Life Stage, in situ reporter) PMID:30102152
- vsra-1: (Nematoda Life Stage, expression assay) PMID:36790166
- sago-1: (Nematoda Life Stage, expression assay) PMID:36790166; (larva Ce, in situ reporter) PMID:15338614; 1 more
- htz-1: (Nematoda Life Stage, in situ reporter) PMID:17009877; (Nematoda Life Stage, in situ reporter) PMID:24346701; 7 more
- glo-2: (Nematoda Life Stage, immunohistochemistry) PMID:22916203
- unc-83: (Nematoda Life Stage, expression assay) PMID:27697906; (L3 larva Ce, immunohistochemistry) PMID:11748140; 8 more
- cec-4: (Nematoda Life Stage, in situ reporter) PMID:26607792
- goa-1: (Nematoda Life Stage, immunohistochemistry) PMID:11102364; (Nematoda Life Stage, immunohistochemistry) PMID:11231580; 5 more
- fbxa-64: (L2 larva Ce, in situ reporter) PMID:17848203; (L1 larva Ce, in situ reporter) PMID:17848203; 3 more
- rtfo-1: (Nematoda Life Stage, in situ reporter) PMID:24721716; (Nematoda Life Stage, in situ reporter) PMID:21611156; 8 more
- dhs-19: (adult Ce, in situ reporter) PMID:15338614; (larva Ce, in situ reporter) PMID:15338614
- cdc-37: (Nematoda Life Stage, in situ reporter) PMID:16094371; (Nematoda Life Stage, in situ reporter) PMID:20442418; 1 more
- chk-1: (adult hermaphrodite Ce, RT-PCR) PMID:15326393; (Nematoda Life Stage, immunohistochemistry) PMID:20970339; 1 more
- let-858: (Nematoda Life Stage, in situ reporter) PMID:12183367; (all stages Ce, northern) PMID:9136012
- B0280.6: (adult Ce, in situ reporter) PMID:11997343
- pghm-1: (Nematoda Life Stage, in situ reporter) PMID:29487130
- pcyt-2.2: (Nematoda Life Stage, in situ reporter) PMID:11997343; (L1 larva Ce, in situ reporter) PMID:11997343; 5 more
- sto-4 (Stomatin-4): (larva Ce, in situ reporter) PMID:17612406; (embryo Ce, in situ reporter) PMID:17612406
- tyra-2: (Nematoda Life Stage, in situ reporter) PMID:31320626
- atf-2: (L4 larva Ce, in situ reporter) PMID:17244357; (adult Ce, in situ reporter) PMID:17244357; 7 more
- osm-9: (Nematoda Life Stage, in situ reporter) PMID:18037411; (Nematoda Life Stage, in situ reporter) PMID:9334401
- sup-10: (Nematoda Life Stage, in situ reporter) PMID:14534247; (Nematoda Life Stage, in situ reporter) PMID:24586202; 1 more
- F25H2.4: (Nematoda Life Stage, in situ reporter) PMID:21611156
- odr-2: (Nematoda Life Stage, in situ reporter) PMID:16466809
- bcat-1: (Nematoda Life Stage, in situ reporter) PMID:21611156; (adult Ce, in situ reporter) PMID:21611156; 3 more
- bgnt-1.8: (L4 larva Ce, in situ reporter) PMID:17244357; (L2 larva Ce, in situ reporter) PMID:17244357; 4 more
- unc-47: (Nematoda Life Stage, in situ reporter) PMID:9349821
- ets-4: (fully-elongated embryo Ce, in situ reporter) PMID:20862312; (fully-elongated embryo Ce, in situ reporter) PMID:17244357; 15 more
- zipt-7.1: (Nematoda Life Stage, in situ reporter) PMID:29879108; (larva Ce, in situ reporter) PMID:15338614; 1 more
- mlc-5: (larva Ce, in situ reporter) PMID:15338614; (adult Ce, in situ reporter) PMID:15338614
- hpd-1: (larva Ce, in situ reporter) PMID:15338614; (adult Ce, in situ reporter) PMID:15338614
- nhr-77 (Nuclear hormone receptor family member nhr-77): (Nematoda Life Stage, in situ reporter) PMID:22901814; (all stages Ce, in situ reporter) PMID:10545240
- clc-2: (all stages Ce, RT-PCR) PMID:10395899
- hrde-1: (Nematoda Life Stage, immunohistochemistry) PMID:22738725; (Nematoda Life Stage, expression assay) PMID:30254142; 2 more
- apl-1: (L1 larva Ce, in situ reporter) PMID:17267616; (L1 larva Ce, in situ reporter) PMID:11997343; 21 more
- slcf-1: (L1 larva Ce, in situ reporter) PMID:21040400; (L4 larva Ce, in situ reporter) PMID:21040400; 4 more
- crt-1: (L3 larva Ce, northern) PMID:11553721; (adult Ce, in situ reporter) PMID:11580896; 11 more
- mir-70: (L3 larva Ce, northern) PMID:12672692; (L4 larva Ce, RT-PCR) PMID:23599497; 8 more
- fem-1 (Sex-determining protein fem-1): (L1 larva Ce, western) PMID:8862524; (L3 larva Ce, northern) PMID:8862524; 16 more
- sra-4: (larva Ce, in situ reporter) PMID:15338614
- sel-2: (fully-elongated embryo Ce, in situ reporter) PMID:11997343; (L4 larva Ce, in situ reporter) PMID:11997343; 7 more
- npp-1: (embryo Ce, in situ reporter) PMID:11997343; (L2 larva Ce, in situ reporter) PMID:11997343; 2 more
- msp-36: (Nematoda Life Stage, immunohistochemistry) PMID:15975936
- dab-1: (L3 larva Ce, in situ reporter) PMID:14630941; (Nematoda Life Stage, expression assay) PMID:14630941; 6 more
- W03F9.1: (Nematoda Life Stage, in situ reporter) PMID:21611156
- F21C10.10: (Nematoda Life Stage, in situ reporter) PMID:21611156
- ins-26: (L1-L2 lethargus Ce, in situ reporter) PMID:25128585
- fhod-1 (FH1/FH2 domain-containing protein 3;FH1/FH2 domain-containing protein 3-like;Formin HOmology Domain): (adult Ce, in situ reporter) PMID:15338614; (fully-elongated embryo Ce, immunohistochemistry) PMID:24778933; 7 more
- sto-1: (larva Ce, in situ reporter) PMID:15338614
- pnk-4 (4'-phosphopantetheine phosphatase): (larva Ce, in situ reporter) PMID:15338614; (L4 larva Ce, northern) PMID:3735423; 5 more
- F26A3.4: (Nematoda Life Stage, in situ reporter) PMID:21611156
- tbc-10: (adult Ce, in situ reporter) PMID:15338614; (Nematoda Life Stage, in situ reporter) PMID:30138370; 1 more
- ddr-2: (elongating embryo Ce, in situ reporter) PMID:23147028; (adult Ce, in situ reporter) PMID:15338614; 8 more
- pafo-1 (RNA polymerase II-associated factor 1 homolog): (embryo Ce, in situ reporter) PMID:24721716; (Nematoda Life Stage, in situ reporter) PMID:24721716
- cul-5: (L2 larva Ce, RT-PCR) PMID:17184777; (embryo Ce, RT-PCR) PMID:17184777; 4 more
- cnnm-3: (larva Ce, in situ reporter) PMID:15338614; (adult Ce, in situ reporter) PMID:15338614; 1 more
- gln-6 (glutamine synthetase): (adult Ce, RNA in situ) PMID:16854972
- npl-4.1: (Nematoda Life Stage, in situ reporter) PMID:18728180
- ubc-23: (L2 larva Ce, in situ reporter) PMID:11997343; (L3 larva Ce, in situ reporter) PMID:11997343; 3 more
- adm-4: (larva Ce, in situ reporter) PMID:15338614; (Nematoda Life Stage, in situ reporter) PMID:35294233; 1 more
- F14D7.2: (adult Ce, RNA in situ) PMID:16854972
- C39D10.7: (adult Ce, RNA in situ) PMID:16854972
- lim-4: (fully-elongated embryo Ce, in situ reporter) PMID:17244357; (adult Ce, in situ reporter) PMID:17244357; 7 more
- bcmo-1: (embryo Ce, in situ reporter) PMID:19556237; (adult Ce, in situ reporter) PMID:19556237; 4 more
- flp-6: (all stages Ce, RT-PCR) PMID:9685599; (Nematoda Life Stage, immunohistochemistry) PMID:12657671
- abl-1: (Nematoda Life Stage, in situ reporter) PMID:27780040; (L1 larva Ce, RNA in situ) PMID:15273685; 7 more
- clp-1: (Nematoda Life Stage, in situ reporter) PMID:22479198; (L2 larva Ce, in situ reporter) PMID:22479198; 6 more
- pygl-1: (adult Ce, RNA in situ) PMID:16854972
- C05D11.5 (Putative hydroxypyruvate isomerase): (adult Ce, in situ reporter) PMID:15338614; (larva Ce, in situ reporter) PMID:15338614
- aldo-2: (embryo Ce, RNA in situ) PMID:16854972; (L1 larva Ce, in situ reporter) PMID:11997343; 8 more
- R11F4.1: (larva Ce, in situ reporter) PMID:15338614; (adult Ce, in situ reporter) PMID:15338614
- sucg-1: (larva Ce, in situ reporter) PMID:15338614; (adult Ce, in situ reporter) PMID:15338614
- pitr-3: (adult Ce, in situ reporter) PMID:15338614; (larva Ce, in situ reporter) PMID:15338614
- tmem-218: (Nematoda Life Stage, in situ reporter) PMID:26982032
- F09G2.8 (putative phospholipase D F09G2.8): (larva Ce, in situ reporter) PMID:15338614; (adult Ce, in situ reporter) PMID:15338614
- ife-4: (L4 larva Ce, in situ reporter) PMID:15601834; (adult Ce, in situ reporter) PMID:15601834; 6 more
- C05C8.1: (adult Ce, in situ reporter) PMID:15338614; (larva Ce, in situ reporter) PMID:15338614
- icp-1: (Nematoda Life Stage, immunohistochemistry) PMID:29222184; (Nematoda Life Stage, immunohistochemistry) PMID:12015116
- mab-5: (Nematoda Life Stage, in situ reporter) PMID:1363090; (Nematoda Life Stage, in situ reporter) PMID:22901814; 17 more
- C30F12.2: (larva Ce, in situ reporter) PMID:15338614; (adult Ce, in situ reporter) PMID:15338614
- sur-5 (Acetoacetyl-CoA synthetase): (Nematoda Life Stage, in situ reporter) PMID:9671465; (all stages Ce, in situ reporter) PMID:9671465
- cyn-3: (postembryonic Ce, RT-PCR) PMID:10574961; (larva Ce, in situ reporter) PMID:10574961
- cyb-1: (newly molted young adult hermaphrodite Ce, RT-PCR) PMID:28705837; (Nematoda Life Stage, immunohistochemistry) PMID:19829076; 10 more
- vps-8: (adult Ce, in situ reporter) PMID:15338614; (larva Ce, in situ reporter) PMID:15338614
- tbh-1: (Nematoda Life Stage, immunohistochemistry) PMID:15848803; (adult Ce, in situ reporter) PMID:15338614; 2 more
- nog-1: (adult Ce, in situ reporter) PMID:24552710; (embryo Ce, in situ reporter) PMID:24552710; 2 more
- F25B5.6: (adult Ce, in situ reporter) PMID:15338614; (larva Ce, in situ reporter) PMID:15338614
- tsp-21: (Nematoda Life Stage, in situ reporter) PMID:25978409
- sdz-12: (L3 larva Ce, in situ reporter) PMID:20026024; (L3 larva Ce, in situ reporter) PMID:17244357; 5 more
- svh-2: (L2 larva Ce, in situ reporter) PMID:11997343; (adult Ce, in situ reporter) PMID:11997343; 3 more
- syf-1: (adult Ce, in situ reporter) PMID:15338614; (larva Ce, in situ reporter) PMID:15338614
- rnf-5: (L2 larva Ce, immunohistochemistry) PMID:15210732; (L3 larva Ce, western) PMID:20385102; 7 more
- hlh-1: (51-cell embryo Ce, RNA in situ) PMID:7607073; (embryo Ce, immunohistochemistry) PMID:2175254; 13 more
- uba-1: (L2 larva Ce, in situ reporter) PMID:21611156; (L2 larva Ce, in situ reporter) PMID:16458514; 8 more
- unc-96: (2-fold embryo Ce, in situ reporter) PMID:16790495; (3-fold embryo Ce, in situ reporter) PMID:16790495; 9 more
- F53H2.3 (WW domain-containing protein): (adult Ce, RNA in situ) PMID:16854972
- ipla-2: (Nematoda Life Stage, in situ reporter) PMID:24854345
- his-42: (Nematoda Life Stage, in situ reporter) PMID:22901814
- ubxn-4: (embryo Ce, RT-PCR) PMID:17498661; (L3 larva Ce, RT-PCR) PMID:17498661; 5 more
- msp-50 (Major sperm protein 19/31/40/45/50/51/53/59/61/65/81/113/142): (Nematoda Life Stage, immunohistochemistry) PMID:15975936
- hsp-16.1: (all stages Ce, northern) PMID:2475316; (Nematoda Life Stage, in situ reporter) PMID:22972192; 6 more
- sdz-36: (blastula embryo Ce, in situ reporter) PMID:15581881
- che-2: (comma embryo Ce, in situ reporter) PMID:10518500; (3-fold embryo Ce, in situ reporter) PMID:10518500; 5 more
- nhr-85: (L1 larva Ce, RT-PCR) PMID:14738886; (embryo Ce, RT-PCR) PMID:14738886; 5 more
- dmd-9: (fully-elongated embryo Ce, in situ reporter) PMID:17244357; (L3 larva Ce, in situ reporter) PMID:17244357; 4 more
- act-5: (L3 larva Ce, in situ reporter) PMID:15872090; (embryo Ce, in situ reporter) PMID:15872090; 4 more
- ace-3: (L1 larva Ce, in situ reporter) PMID:12911746; (L3 larva Ce, in situ reporter) PMID:12911746; 7 more
- inx-7: (3-fold embryo Ce, in situ reporter) PMID:19621339; (fully-elongated embryo Ce, in situ reporter) PMID:19621339; 3 more
- maea-1 (E3 ubiquitin-protein transferase MAEA): (adult Ce, in situ reporter) PMID:15338614; (larva Ce, in situ reporter) PMID:15338614
- mac-1 (Protein mac-1): (larva Ce, in situ reporter) PMID:15338614; (adult Ce, in situ reporter) PMID:15338614
- grl-8: (adult Ce, in situ reporter) PMID:15338614; (adult Ce, in situ reporter) PMID:17076889; 5 more
- mir-247: (L4 larva Ce, in situ reporter) PMID:18981266; (L4 larva Ce, in situ reporter) PMID:19235721; 13 more
- msp-55: (Nematoda Life Stage, immunohistochemistry) PMID:15975936
- pap-1: (adult Ce, in situ reporter) PMID:15338614; (larva Ce, in situ reporter) PMID:15338614
- ceh-12: (adult Ce, in situ reporter) PMID:17244357; (L1 larva Ce, in situ reporter) PMID:17244357; 3 more
- Y53G8AR.8: (Nematoda Life Stage, in situ reporter) PMID:21611156
- prx-11: (elongating embryo Ce, in situ reporter) PMID:17244357; (L1 larva Ce, in situ reporter) PMID:17244357; 7 more
- hpo-27: (larva Ce, in situ reporter) PMID:15338614; (adult Ce, in situ reporter) PMID:15338614
- ced-8: (Nematoda Life Stage, in situ reporter) PMID:24225442
- tyra-3 (G-protein coupled receptors family 1 profile domain-containing protein): (adult Ce, in situ reporter) PMID:15338614; (larva Ce, in situ reporter) PMID:15338614
- rheb-1: (Nematoda Life Stage, in situ reporter) PMID:27457958
- far-5: (L2 larva Ce, expression assay) PMID:12502713; (adult Ce, expression assay) PMID:12502713; 5 more
- W02B3.4: (larva Ce, in situ reporter) PMID:15338614; (adult Ce, in situ reporter) PMID:15338614
- stc-1: (adult Ce, in situ reporter) PMID:15338614; (larva Ce, in situ reporter) PMID:15338614
- mig-22: (L1 larva Ce, in situ reporter) PMID:15485872; (L2 larva Ce, in situ reporter) PMID:15485872; 8 more
- jamp-1: (all stages Ce, in situ reporter) PMID:24098140
- unc-52: (comma embryo Ce, immunohistochemistry) PMID:10512861; (3-fold embryo Ce, immunohistochemistry) PMID:10512861; 6 more
- dpf-5: (larva Ce, in situ reporter) PMID:15338614; (adult Ce, in situ reporter) PMID:15338614
- lin-22: (larva Ce, in situ reporter) PMID:15338614; (adult Ce, in situ reporter) PMID:15338614
- ikke-1: (L4 larva Ce, in situ reporter) PMID:7581455; (L3 larva Ce, in situ reporter) PMID:7581455; 5 more
- glb-24: (L4 larva Ce, RT-PCR) PMID:17916248; (L3 larva Ce, RT-PCR) PMID:17916248; 5 more
- shw-3: (Nematoda Life Stage, immunohistochemistry) PMID:19387491
- tdpt-1: (Nematoda Life Stage, expression assay) PMID:35622466
- his-13: (larva Ce, in situ reporter) PMID:15338614
- his-39: (Nematoda Life Stage, in situ reporter) PMID:22901814
- W05F2.4: (Nematoda Life Stage, in situ reporter) PMID:11997343; (L4 larva Ce, in situ reporter) PMID:11997343; 5 more
- lpd-3: (Nematoda Life Stage, in situ reporter) PMID:36357390; (Nematoda Life Stage, expression assay) PMID:36357390
- ast-1: (Nematoda Life Stage, in situ reporter) PMID:16584723; (L2 larva Ce, in situ reporter) PMID:16584723; 10 more
- W05B10.4: (L2 larva Ce, in situ reporter) PMID:11997343; (adult Ce, in situ reporter) PMID:11997343; 4 more
- phac-1: (adult Ce, in situ reporter) PMID:15338614; (larva Ce, in situ reporter) PMID:15338614
- dac-1: (adult Ce, in situ reporter) PMID:17244357; (adult Ce, in situ reporter) PMID:15338614; 7 more
- gcy-7: (postembryonic Ce, in situ reporter) PMID:9096403
- cox-11 (Cytochrome c oxidase assembly protein COX11, mitochondrial): (larva Ce, in situ reporter) PMID:15338614
- nas-19: (adult Ce, in situ reporter) PMID:15338614; (larva Ce, in situ reporter) PMID:15338614
- eyg-1: (L3 larva Ce, in situ reporter) PMID:17244357; (embryo Ce, in situ reporter) PMID:17244357; 5 more
- sec-61.B (Protein transport protein Sec61 subunit beta): (Nematoda Life Stage, in situ reporter) PMID:29168059
- inx-17: (3-fold embryo Ce, in situ reporter) PMID:19621339; (L1 larva Ce, in situ reporter) PMID:19621339; 1 more
- mup-4: (larva Ce, in situ reporter) PMID:11470827; (Nematoda Life Stage, in situ reporter) PMID:11470827; 4 more
- cah-5: (L3 larva Ce, RT-PCR) PMID:20842438; (L2 larva Ce, RT-PCR) PMID:20842438; 7 more
- ima-2: (adult Ce, immunohistochemistry) PMID:11311162; (adult Ce, immunohistochemistry) PMID:12221121; 5 more
- epic-1: (Nematoda Life Stage, in situ reporter) PMID:16049479
- vps-53: (Nematoda Life Stage, in situ reporter) PMID:27191843; (Nematoda Life Stage, in situ reporter) PMID:21613545
- gly-12: (larva Ce, in situ reporter) PMID:15338614; (L3 larva Ce, in situ reporter) PMID:9867843; 18 more
- wrt-6: (L4 larva Ce, in situ reporter) PMID:10523520; (L3 larva Ce, in situ reporter) PMID:10523520; 4 more
- pgp-4 (P-GlycoProtein related): (adult Ce, in situ reporter) PMID:15338614; (larva Ce, in situ reporter) PMID:15338614
- gap-3: (L3 larva Ce, in situ reporter) PMID:18805410; (Nematoda Life Stage, in situ reporter) PMID:23487310; 6 more
- rpl-19: (larva Ce, in situ reporter) PMID:15338614; (adult Ce, in situ reporter) PMID:15338614
- ztf-11: (L1 larva Ce, in situ reporter) PMID:11997343; (L3 larva Ce, in situ reporter) PMID:11997343; 5 more
- ooc-3: (Nematoda Life Stage, immunohistochemistry) PMID:10769231; (2-cell embryo Ce, immunohistochemistry) PMID:10769231
- spr-5: (L3 larva Ce, northern) PMID:12411496; (L2 larva Ce, northern) PMID:12411496; 5 more
- mthf-1: (adult Ce, in situ reporter) PMID:15338614; (larva Ce, in situ reporter) PMID:15338614
- tars-1: (larva Ce, in situ reporter) PMID:15338614; (adult Ce, in situ reporter) PMID:15338614
- nas-14: (larva Ce, in situ reporter) PMID:15338614; (adult Ce, in situ reporter) PMID:15338614
- zip-8: (larva Ce, in situ reporter) PMID:15338614; (adult Ce, in situ reporter) PMID:15338614; 1 more
- srh-11: (larva Ce, in situ reporter) PMID:15338614; (adult Ce, in situ reporter) PMID:15338614
- got-1.2: (larva Ce, in situ reporter) PMID:15338614; (adult Ce, in situ reporter) PMID:15338614; 1 more
- met-2: (Nematoda Life Stage, expression assay) PMID:30737265; (Nematoda Life Stage, immunohistochemistry) PMID:30794539; 5 more
- F26A1.7: (larva Ce, in situ reporter) PMID:15338614; (adult Ce, in situ reporter) PMID:15338614
- asp-18: (adult Ce, in situ reporter) PMID:15338614; (larva Ce, in situ reporter) PMID:15338614
- nhr-165: (Nematoda Life Stage, in situ reporter) PMID:21408209; (fully-elongated embryo Ce, in situ reporter) PMID:17244357; 10 more
- npp-11: (adult Ce, in situ reporter) PMID:15338614; (Nematoda Life Stage, in situ reporter) PMID:22901814; 1 more
- vang-1: (L4 larva Ce, in situ reporter) PMID:21912529; (Nematoda Life Stage, in situ reporter) PMID:32631831; 3 more
- kars-1: (larva Ce, in situ reporter) PMID:15338614; (adult Ce, in situ reporter) PMID:15338614
- cct-1: (embryo Ce, in situ reporter) PMID:9434769; (L3 larva Ce, in situ reporter) PMID:9434769; 7 more
- nhr-1: (adult Ce, in situ reporter) PMID:11997343; (Nematoda Life Stage, in situ reporter) PMID:38356318; 5 more
- dnj-4: (adult Ce, in situ reporter) PMID:15338614; (larva Ce, in situ reporter) PMID:15338614
- nhr-41: (comma embryo Ce, in situ reporter) PMID:17244357; (2-fold embryo Ce, in situ reporter) PMID:17244357; 14 more
- nhr-81: (all stages Ce, in situ reporter) PMID:10545240
- rtcb-1: (Nematoda Life Stage, in situ reporter) PMID:25366321; (Nematoda Life Stage, in situ reporter) PMID:26100902; 2 more
- hlh-11: (Nematoda Life Stage, in situ reporter) PMID:33078707; (Nematoda Life Stage, in situ reporter) PMID:33235199; 1 more
- usp-48: (Nematoda Life Stage, expression assay) PMID:31088904
- ZK643.2 (putative deoxycytidylate deaminase): (late cleavage stage embryo Ce, in situ reporter) PMID:7581455; (embryo Ce, in situ reporter) PMID:7581455
- unc-103: (embryo Ce, in situ reporter) PMID:12684455; (Nematoda Life Stage, in situ reporter) PMID:12684455; 6 more
- ceh-23: (fully-elongated embryo Ce, in situ reporter) PMID:17244357; (L1 larva Ce, in situ reporter) PMID:17244357; 7 more
- vha-6: (Nematoda Life Stage, immunohistochemistry) PMID:11441002; (2-fold embryo Ce, RNA in situ) PMID:11110798; 18 more
- act-2: (L2 larva Ce, in situ reporter) PMID:16407404; (L3 larva Ce, in situ reporter) PMID:16407404; 5 more
- gldi-7: (larva Ce, in situ reporter) PMID:15338614; (adult Ce, in situ reporter) PMID:15338614
- npp-9 (Nuclear Pore complex Protein): (Nematoda Life Stage, in situ reporter) PMID:20335358
- nhr-116: (Nematoda Life Stage, in situ reporter) PMID:22901814
- atx-3: (fully-elongated embryo Ce, in situ reporter) PMID:17234717; (adult Ce, in situ reporter) PMID:17234717; 6 more
- dao-3: (larva Ce, in situ reporter) PMID:15338614
- gst-5: (larva Ce, in situ reporter) PMID:20929438; (adult Ce, in situ reporter) PMID:20929438
- pas-4: (larva Ce, in situ reporter) PMID:15338614; (adult Ce, in situ reporter) PMID:15338614
- K10B4.3: (Nematoda Life Stage, in situ reporter) PMID:16049479
- blos-1: (L1 larva Ce, in situ reporter) PMID:17244357; (adult Ce, in situ reporter) PMID:17244357; 4 more
- aagr-3: (larva Ce, in situ reporter) PMID:15338614; (adult Ce, in situ reporter) PMID:15338614
- nfyb-1: (L2 larva Ce, in situ reporter) PMID:17574230; (Nematoda Life Stage, expression assay) PMID:32694663; 9 more
- exos-2 (Exosome complex component RRP4 homolog): (Nematoda Life Stage, in situ reporter) PMID:34365510
- M02B1.3 (TLC domain-containing protein): (Nematoda Life Stage, in situ reporter) PMID:21611156
- Y47G6A.7: (adult Ce, in situ reporter) PMID:15338614; (larva Ce, in situ reporter) PMID:15338614
- Y43F4A.1: (larva Ce, in situ reporter) PMID:15338614; (adult Ce, in situ reporter) PMID:15338614
- ntl-9: (adult Ce, RNA in situ) PMID:16854972
- klo-2: (adult Ce, in situ reporter) PMID:21177529; (L1 larva Ce, in situ reporter) PMID:21177529; 4 more
- mai-1: (Nematoda Life Stage, in situ reporter) PMID:28829773
- W05F2.3: (adult Ce, RNA in situ) PMID:16854972
- mls-2: (L1 larva Ce, in situ reporter) PMID:17244357; (L2 larva Ce, in situ reporter) PMID:17244357; 5 more
- acl-8: (adult Ce, in situ reporter) PMID:15338614; (larva Ce, in situ reporter) PMID:15338614
- gstk-1: (L1 larva Ce, in situ reporter) PMID:19663909; (fully-elongated embryo Ce, in situ reporter) PMID:19663909; 8 more
- epg-4: (Nematoda Life Stage, in situ reporter) PMID:20550938
- npax-2: (adult Ce, in situ reporter) PMID:17244357; (L1 larva Ce, in situ reporter) PMID:17244357; 4 more
- mir-63: (embryo Ce, RT-PCR) PMID:23599497; (L1 larva Ce, in situ reporter) PMID:18981266; 17 more
- gba-3: (Nematoda Life Stage, in situ reporter) PMID:27810910
- tbc-9: (adult Ce, in situ reporter) PMID:15338614; (larva Ce, in situ reporter) PMID:15338614
- crn-2: (adult Ce, in situ reporter) PMID:15338614; (larva Ce, in situ reporter) PMID:15338614
- pcm-1: (Nematoda Life Stage, in situ reporter) PMID:18977240; (L3 larva Ce, in situ reporter) PMID:18977240; 5 more
- sri-27: (larva Ce, in situ reporter) PMID:15338614; (adult Ce, in situ reporter) PMID:15338614
- ell-1: (embryo Ce, in situ reporter) PMID:21880729; (L4 larva Ce, in situ reporter) PMID:21880729; 5 more
- lsm-6: (Nematoda Life Stage, immunohistochemistry) PMID:8856663; (adult Ce, immunohistochemistry) PMID:8856663; 1 more
- vpr-1: (Nematoda Life Stage, in situ reporter) PMID:33160939
- hmg-1.1: (elongating embryo Ce, in situ reporter) PMID:17244357; (fully-elongated embryo Ce, in situ reporter) PMID:17244357; 11 more
- F23F1.5: (adult Ce, in situ reporter) PMID:15338614; (larva Ce, in situ reporter) PMID:15338614
- ucp-4 (UnCoupling Protein (mitochondrial substrate carrier)): (Nematoda Life Stage, in situ reporter) PMID:27646689
- srbc-64: (Nematoda Life Stage, in situ reporter) PMID:24646679; (Nematoda Life Stage, in situ reporter) PMID:23482491; 1 more
- asb-1: (L4 larva Ce, northern) PMID:17223323; (Nematoda Life Stage, in situ reporter) PMID:17223323; 2 more
- eaf-1: (L4 larva Ce, in situ reporter) PMID:21880729; (L2 larva Ce, in situ reporter) PMID:21880729; 5 more
- kri-1: (L2 larva Ce, in situ reporter) PMID:16530050; (Nematoda Life Stage, in situ reporter) PMID:16530050; 5 more
- brd-1: (Nematoda Life Stage, expression assay) PMID:30383767; (embryo Ce, expression assay) PMID:30383767
- Y73F8A.5: (larva Ce, in situ reporter) PMID:15338614; (adult Ce, in situ reporter) PMID:15338614
- grl-24: (larva Ce, in situ reporter) PMID:15338614; (adult Ce, in situ reporter) PMID:15338614
- cyn-4: (L3 larva Ce, northern) PMID:15151984; (L4 larva Ce, northern) PMID:15151984; 6 more
- slcr-46.1: (L3 larva Ce, in situ reporter) PMID:11997343; (embryo Ce, in situ reporter) PMID:11997343; 4 more
- egg-4: (Nematoda Life Stage, immunohistochemistry) PMID:19879842; (Nematoda Life Stage, immunohistochemistry) PMID:19879147; 1 more
- T04A6.1: (L4 larva Ce, in situ reporter) PMID:17848203; (L2 larva Ce, in situ reporter) PMID:17848203; 5 more
- myrf-1: (1.5-fold embryo Ce, in situ reporter) PMID:21989027; (Nematoda Life Stage, in situ reporter) PMID:21989027; 8 more
- lin-35: (Nematoda Life Stage, in situ reporter) PMID:15621535; (Nematoda Life Stage, immunohistochemistry) PMID:9875852; 1 more
- trap-1: (all stages Ce, expression assay) PMID:31840061; (Nematoda Life Stage, expression assay) PMID:31840061
- rab-6.2: (Nematoda Life Stage, in situ reporter) PMID:22213799; (Nematoda Life Stage, in situ reporter) PMID:22992455; 2 more
- F20H11.4: (adult Ce, in situ reporter) PMID:15338614; (larva Ce, in situ reporter) PMID:15338614
- mtss-1: (larva Ce, in situ reporter) PMID:15338614; (adult Ce, in situ reporter) PMID:15338614
- trr-1: (Nematoda Life Stage, immunohistochemistry) PMID:15068795; (embryo Ce, immunohistochemistry) PMID:15068795; 5 more
- mir-229: (L3 larva Ce, RT-PCR) PMID:23599497; (L4 larva Ce, northern) PMID:12747828; 16 more
- klp-16: (adult Ce, RNA in situ) PMID:15850386; (L3 larva Ce, RNA in situ) PMID:15850386; 8 more
- nhr-15: (adult Ce, in situ reporter) PMID:17244357; (L4 larva Ce, in situ reporter) PMID:17244357; 4 more
- vrp-1: (Nematoda Life Stage, in situ reporter) PMID:26553710
- jmjd-2: (L1 larva Ce, in situ reporter) PMID:17244357; (L3 larva Ce, in situ reporter) PMID:17244357; 4 more
- gpa-7: (adult Ce, in situ reporter) PMID:15338614; (larva Ce, in situ reporter) PMID:15338614
- ddx-19 (RNA helicase): (Nematoda Life Stage, immunohistochemistry) PMID:20223759; (adult Ce, in situ reporter) PMID:15338614; 1 more
- pptr-2: (adult Ce, in situ reporter) PMID:15338614; (larva Ce, in situ reporter) PMID:15338614; 1 more
- clh-6: (larva Ce, in situ reporter) PMID:15338614; (Nematoda Life Stage, in situ reporter) PMID:37058288; 1 more
- feh-1: (L2 larva Ce, immunohistochemistry) PMID:11896189; (L3 larva Ce, in situ reporter) PMID:11896189; 15 more
- mex-6: (adult Ce, RNA in situ) PMID:16854972; (2-cell embryo Ce, in situ reporter) PMID:17028349; 2 more
- sax-1: (Nematoda Life Stage, in situ reporter) PMID:10982409; (larva Ce, in situ reporter) PMID:10982409; 1 more
- dnj-7: (adult Ce, in situ reporter) PMID:15338614; (larva Ce, in situ reporter) PMID:15338614
- C04G6.4: (Nematoda Life Stage, in situ reporter) PMID:21611156
- sra-28: (adult Ce, in situ reporter) PMID:15338614; (larva Ce, in situ reporter) PMID:15338614
- rsd-2: (Nematoda Life Stage, immunohistochemistry) PMID:25258416; (adult Ce, immunohistochemistry) PMID:25258416; 3 more
- EGAP798.1: (adult Ce, in situ reporter) PMID:15338614; (larva Ce, in situ reporter) PMID:15338614
- figl-1: (embryo Ce, immunohistochemistry) PMID:22575764; (Nematoda Life Stage, immunohistochemistry) PMID:17878235; 3 more
- srz-28: (larva Ce, in situ reporter) PMID:15338614
- unc-30: (postembryonic Ce, immunohistochemistry) PMID:7997265; (L1 larva Ce, in situ reporter) PMID:17244357; 5 more
- cfim-1: (adult Ce, in situ reporter) PMID:15338614; (larva Ce, in situ reporter) PMID:15338614
- cls-2: (Nematoda Life Stage, immunohistochemistry) PMID:22613359; (embryo Ce, immunohistochemistry) PMID:22613359
- ttc-1 (TPR_REGION domain-containing protein): (adult Ce, in situ reporter) PMID:15338614; (larva Ce, in situ reporter) PMID:15338614
- ncs-7: (Nematoda Life Stage, in situ reporter) PMID:22087002
- glb-33: (Nematoda Life Stage, in situ reporter) PMID:25666609
- Y57G11C.20: (larva Ce, in situ reporter) PMID:15338614; (adult Ce, in situ reporter) PMID:15338614
- cdc-42: (elongating embryo Ce, in situ reporter) PMID:32101740; (gastrulating embryo Ce, in situ reporter) PMID:32101740; 16 more
- hyls-1: (Nematoda Life Stage, immunohistochemistry) PMID:19656802
- D2045.9: (larva Ce, in situ reporter) PMID:15338614; (adult Ce, in situ reporter) PMID:15338614
- ncr-1: (fully-elongated embryo Ce, in situ reporter) PMID:15509773; (L1 larva Ce, in situ reporter) PMID:15509773; 4 more
- C06A1.3: (Nematoda Life Stage, in situ reporter) PMID:16049479
- spp-14: (L4 larva Ce, northern) PMID:3735423; (adult hermaphrodite Ce, northern) PMID:3735423; 5 more
- Y5F2A.4: (L1 larva Ce, in situ reporter) PMID:17244357; (L4 larva Ce, in situ reporter) PMID:17244357; 4 more
- srd-36 (Serpentine Receptor, class D (Delta)): (larva Ce, in situ reporter) PMID:15338614; (adult Ce, in situ reporter) PMID:15338614
- mir-86: (L3 larva Ce, RT-PCR) PMID:23599497; (L1 larva Ce, northern) PMID:12672692; 10 more

Structure: C. elegans anatomical entity
An anatomical entity of the nematode Caenorhabditis elegans.
Identifier: WBbt:0000100
Child terms with annotated genes: Cell (4923); Functional system (5725); Anatomy (5205); Nucleus (8)
